Organism: Mus musculus
Source: MSigDB 2026.2.Mm, GO biological process

Members (63):
- Abcc1 (ATP-binding cassette, sub-family C member 1)
- Abcg2 (ATP binding cassette subfamily G member 2 (Junior blood group))
- Abl1 (Abl proto-oncogene 1, non-receptor tyrosine kinase)
- Abl2 (ABL proto-oncogene 2, non-receptor tyrosine kinase)
- Ager (advanced glycosylation end product-specific receptor)
- Angpt1 (angiopoietin 1)
- Angptl4 (angiopoietin-like 4)
- Ano6 (anoctamin 6)
- Bmp4 (bone morphogenetic protein 4)
- Bmpr2 (bone morphogenetic protein receptor type 2)
- Braf (B-Raf proto-oncogene, serine/threonine kinase)
- Ccl2 (C-C motif chemokine ligand 2)
- Cd160 (CD160 antigen)
- Cd248 (CD248 antigen, endosialin)
- Cd40 (CD40 antigen)
- Cd40lg (CD40 ligand)
- Cdh5 (cadherin 5)
- Col18a1 (collagen, type XVIII, alpha 1)
- Col4a3 (collagen, type IV, alpha 3)
- Ecscr (endothelial cell surface expressed chemotaxis and apoptosis regulator)
- F3 (coagulation factor III, tissue factor)
- Fasl (Fas ligand)
- Fga (fibrinogen alpha chain)
- Fgb (fibrinogen beta chain)
- Fgf21 (fibroblast growth factor 21)
- Fgg (fibrinogen gamma chain)
- Foxo3 (forkhead box O3)
- Gas6 (growth arrest specific 6)
- Gata2 (GATA binding protein 2)
- Gata3 (GATA binding protein 3)
- Gper1 (G protein-coupled estrogen receptor 1)
- Hipk1 (homeodomain interacting protein kinase 1)
- Icam1 (intercellular adhesion molecule 1)
- Il10 (interleukin 10)
- Il13 (interleukin 13)
- Il4 (interleukin 4)
- Itga4 (integrin alpha 4)
- Itgb3 (integrin beta 3)
- Kdr (kinase insert domain protein receptor)
- Krit1 (KRIT1, ankyrin repeat containing)
- Mapk7 (mitogen-activated protein kinase 7)
- Ndnf (neuron-derived neurotrophic factor)
- Nfe2l2 (nuclear factor, erythroid derived 2, like 2)
- Ngfr (nerve growth factor receptor (TNFR superfamily, member 16))
- Pak4 (p21 (RAC1) activated kinase 4)
- Pdcd4 (programmed cell death 4)
- Pdpk1 (3-phosphoinositide dependent protein kinase 1)
- Plcg1 (phospholipase C, gamma 1)
- Prkci (protein kinase C, iota)
- Ptpn1 (protein tyrosine phosphatase, non-receptor type 1)
- Ramp2 (receptor (calcitonin) activity modifying protein 2)
- Rgcc (regulator of cell cycle)
- Scg2 (secretogranin II)
- Sema5a (sema domain, seven thrombospondin repeats (type 1 and type 1-like), transmembrane domain (TM) and short cytoplasmic domain, (semaphorin) 5A)
- Serpine1 (serine (or cysteine) peptidase inhibitor, clade E, member 1)
- Tek (TEK receptor tyrosine kinase)
- Tert (telomerase reverse transcriptase)
- Tgfb1 (transforming growth factor, beta 1)
- Thbs1 (thrombospondin 1)
- Tnf (tumor necrosis factor)
- Tnfaip3 (tumor necrosis factor, alpha-induced protein 3)
- Tnip2 (TNFAIP3 interacting protein 2)
- Xbp1 (X-box binding protein 1)

Gene set: GOBP_ENDOTHELIAL_CELL_APOPTOTIC_PROCESS
endothelial cell apoptotic process
Exact source: GO:0072577
